Organism: Homo sapiens
Source: miEAA, miRTarBase mature

microRNAs (23):
- hsa-miR-124-3p
- hsa-miR-128-3p
- hsa-miR-130a-5p
- hsa-miR-181a-5p
- hsa-miR-181b-5p
- hsa-miR-181c-5p
- hsa-miR-181d-5p
- hsa-miR-192-5p
- hsa-miR-215-5p
- hsa-miR-216a-3p
- hsa-miR-23a-3p
- hsa-miR-23b-3p
- hsa-miR-23c
- hsa-miR-27a-3p
- hsa-miR-27b-3p
- hsa-miR-3155a
- hsa-miR-3155b
- hsa-miR-3681-3p
- hsa-miR-4262
- hsa-miR-4704-3p
- hsa-miR-4762-5p
- hsa-miR-484
- hsa-miR-506-5p

microRNA set: TOPBP1
